# KCNE1-related isolated congenital long QT syndrome

Organism: Homo sapiens
Source: Orphanet rare diseases and associated genes

Associated genes (1):
- KCNE1 (potassium voltage-gated channel subfamily E regulatory subunit 1): disease-causing germline mutation(s) (loss of function), PMID:20301308 PMID:24093767

Identifier: ORPHA:727185
Parent terms: is a Isolated congenital long QT syndrome
